# HP_ATLANTOAXIAL_DISLOCATION

Organism: Homo sapiens
Source: MSigDB 2026.2.Hs, Human Phenotype Ontology

Atlantoaxial dislocation. Partial dislocation of the atlantoaxial joint. [https://orcid.org/0000-0002-0736-9199]

Members (8):
- GNPTAB (N-acetylglucosamine-1-phosphate transferase subunits alpha and beta)
- ELFN1 (extracellular leucine rich repeat and fibronectin type III domain containing 1)
- NFIX (nuclear factor I X)
- COMP (cartilage oligomeric matrix protein)
- CHST14 (carbohydrate sulfotransferase 14)
- RMRP (RNA component of mitochondrial RNA processing endoribonuclease)
- B3GALT6 (beta-1,3-galactosyltransferase 6)
- DSE (dermatan sulfate epimerase)

Exact source: HP:0003414
